Organism: Homo sapiens
Source: miEAA, NPInter mature

microRNAs (11):
- hsa-miR-1225-3p
- hsa-miR-202-3p
- hsa-miR-324-3p
- hsa-miR-365a-3p
- hsa-miR-365b-3p
- hsa-miR-370-3p
- hsa-miR-384
- hsa-miR-4433a-3p
- hsa-miR-4667-3p
- hsa-miR-4668-3p
- hsa-miR-6893-3p

microRNA set: CTD-2651B20.7
